# axonal fasciculation (GO:0007413)

Organism: Rattus norvegicus
Source: miEAA, GO Annotations indirect mature

microRNAs (1):
- rno-miR-210-5p
